Organism: Arabidopsis thaliana
Source: Gene Ontology annotations
Aspect: molecular function
Evidence codes: IDA direct assay

Genes annotated directly (2):
- AT4G29530 (Pyridoxal phosphate phosphatase-related protein): enables, IDA PMID:34098589
- PEPC1 (Pyridoxal phosphate phosphatase-related protein): enables, IDA PMID:22024570

GO term: phosphoethanolamine phosphatase activity
Catalysis of the reaction: phosphoethanolamine + H2O = ethanolamine + phosphate.
Identifier: GO:0052732
Parent terms: is a phosphatase activity
